Organism: Homo sapiens
Source: MSigDB 2026.2.Hs, Human Phenotype Ontology

Members (503):
CRH, HCN4, TMEM147, GRIA2, NGLY1, EIF4A2, ATP6V0C, FAR1, PYCR2, SLC25A12, CTCF, ROGDI, WDR83OS, RELN, INS, SDHB, KCNH5, GABRA1, NAXD, NPRL2, PGBD5, ATP1A3, MACF1, UBA5, TRIT1,
ARID2, KCNQ2, GABRG2, CHRNA4, DHFR, MT-TS1, JRK, BAIAP2, MDGA2, NAXE, PIGT, FGF12, KCNB1, CTSD, SLC6A19, PLPBP, NDUFAF8, SETBP1, NCDN, RBSN, TUBB2B, SLC4A10, PPP2R5C, TRA2B, MBOAT7,
CUL3, TUBA1A, TBCD, TGFB1, DOT1L, CRNKL1, KCNJ11, SETD1B, SLC38A3, ALG13, PIGA, MFF, SUCLA2, PIGL, NBEA, ATP2B1, MT-TV, CAMTA1, KCNA2, FH, CLCN3, SLC32A1, ADAM22, ATXN10, FAM177A1,
COG2, CACNA1C, AP3D1, PSAT1, MT-ND2, GAMT, ATP6V1A, KARS1, KCNT1, CLCN4, PRUNE1, CACNA1A, ALG2, PHGDH, RNF13, IARS2, SCN3A, FBLN1, UGGT1, GTPBP2, MT-TL1, SCN9A, DPYD, DPH5, COQ5,
CAMK2A, TMEM63B, SIK1, FDXR, SDHA, ARX, ATP5F1E, MED13, SLC1A4, STAT3, GALC, GPHN, SDHD, POLR1A, CILK1, DNM1, HNRNPU, MT-TK, RPL10, EHMT1, DNM1L, CNTNAP2, SMARCA2, MSL2, CEP85L,
STX1B, ATP5F1A, ADGRG1, IQSEC2, CNPY3, RTN4IP1, ATP1A2, SCN1B, SEPSECS, CPLX1, NAGS, PTPN23, SPOUT1, PIK3CA, SZT2, TSC2, MT-TS2, PGAP2, POU4F1, SNORD118, PLAGL1, CUX2, CSNK2B, CACNA2D1, PPIL1,
GRIN2A, GNAO1, SCN1A, ASAH1, PLCB1, SRPX2, TUBA8, STRADA, TUBG1, MED11, MT-ND1, NEU1, SDHAF1, FGF13, GABBR2, TRAPPC12, SLC9A6, PSAP, ADNP, TPK1, RHOBTB2, ATP7A, DMXL2, UBE3A, ERCC5,
TRIM8, POGZ, OPHN1, MICOS13, VPS50, NECAP1, ALDH5A1, FZR1, TIMM50, PRDM8, SCN2A, ALG14, SCN8A, CDKL5, ALDH4A1, PEX3, HCFC1, RPS6KA3, TBC1D24, NDE1, D2HGDH, NHLRC1, TSEN54, NTRK2, ATAD1,
SMARCAL1, GNB1, ZFHX3, GPAA1, SLC6A1, MMACHC, GABRB3, ZNHIT3, TRPM3, MGAT2, PRMT7, PI4K2A, ACTL6B, UGDH, RUSC2, CLPB, MTHFS, MRAP, CIC, LAMB1, DALRD3, PI4KA, UBR5, FRRS1L, MT-ND4,
SLC25A15, KCNT2, TUBB3, BUB1B, COQ4, SLC2A1, COX4I1, AFG3L2, CDC40, GAD1, ABCC8, NR4A2, MT-TQ, TSC1, GRN, SEL1L, PAFAH1B1, BTD, FBXL4, GYS1, DCX, MT-TI, ATP6AP2, CABP4, COX11,
KDM6B, HIBCH, PIK3CD, EXOC8, CACNA1D, CSNK2A1, RFX7, MECP2, COL18A1, KIF11, MT-ATP6, AKT3, CAMK2B, KCNK4, AFG2A, CACNB4, MICAL1, NEUROD2, MFSD8, MT-ND5, GLB1, MTOR, CRELD1, MT-ND6, COQ8A,
UNC13A, DEPDC5, EFHC1, SLC19A3, HACE1, DHX16, PEX1, ACSF3, PCDH19, PPFIBP1, POLG, CLCN2, HYMAI, NDUFAF3, GNB2, JKAMP, ST3GAL3, DOLK, TSEN34, RNU4ATAC, CTNNA2, VPS53, CHRNB2, PACS2, MAPK10,
HDAC4, COX8A, PDHA1, WDR45, COG3, BORCS8, NACC1, DENND5A, NSD1, DNAJC5, ELOVL4, SPTBN1, NUS1, CPA6, STXBP1, ALDH7A1, PCDH12, NEXMIF, SYNGAP1, RNH1, CHD3, KIF5C, LNPK, TSEN2, PNKP,
WDR45B, TANGO2, AARS1, NSF, DHX37, DPM1, KDM5C, EXOC7, TBL1XR1, PTRH2, HEXB, POMK, KCNA1, FBXO28, NTNG1, PTPMT1, PIGQ, PIGP, KCNQ3, SLC6A11, HIVEP2, OTUD7A, HCN2, MDH2, IER3IP1,
GCSH, SPTAN1, CHASERR, MOCS3, CAPRIN1, NEDD4L, RNU5B-1, GRIN1, CASK, GRIN2B, KLHL20, SLC25A22, MT-RNR1, GCK, ARFGEF1, SLC25A10, ERMARD, ATP5MK, CARS2, DPAGT1, NDUFAF6, GM2A, NARS1, SV2A, SLC1A3,
KCNMA1, GCDH, RBL2, NDUFA2, KNSTRN, CNKSR2, SYNJ1, KCNQ5, EN1, GNAQ, MT-ND3, TMX2, PGAP3, MT-ATP8, IREB2, HK1, EEF1A2, ZNF526, RALGAPA1, DYRK1A, ACBD6, NEUROG1, DOCK7, UFC1, MED16,
EXOSC5, PPP3CA, TUBB2A, CLN8, YWHAG, LONP1, MT-TH, GTF3C3, DOHH, CENPE, GOLGA2, GABRD, MT-TW, SATB1, WWOX, PRICKLE1, PPP1R21, GUF1, LMNB2, PIGM, DHDDS, SMC1A, GRM7, NAPB, INPP4A,
NDUFV1, FARS2, CDH2, MTHFR, GLYCTK, PCYT2, SQOR, SAMD12, MCCC1, EPM2A, GOSR2, DPM2, ASPA, GLUL, MAPK1, PDX1, EPG5, SMS, CHRNA2, GRIK2, KCNC1, ATP5F1D, PHACTR1, NDUFA1, RNU2-2,
NPRL3, SLC1A2, HCN1, GABRA3, CACNA1B, EEFSEC, SLC12A5, KCTD7, TSEN15, GRIA3, PRRT2, AP2M1, PIGH, STAMBP, ATPAF2, HID1, ATP5PO, GBA1, CHD2, CDK19, PIGW, SLC35A3, ASNS, IFNG, MT-TL2,
MT-TF, EXTL3, LAMC3, RAB18, DDX59, BCKDK, TRAPPC9, ADGRV1, KCNC2, UFSP2, CELF2, MT-TP, CACNA1E, ARHGEF9, KDM4B, APC2, MAST3, AFG2B, PURA, LGI1, THAP11, ATP6V0A1, ELFN1, KIF5A, GABRA5,
PAN2, SLC35A2, BRAT1

Gene set: HP_MOTOR_SEIZURE
Motor seizure. A motor seizure is a type of seizure that is characterized at onset by involvement of the skeletal musculature. The motor event could consist of an increase (positive) or decrease (negative) in muscle contraction to produce a movement. [https://orcid.org/0000-0002-1735-8178, PMID:28276060]
Exact source: HP:0020219
